Organism: Homo sapiens
Source: miEAA, GO Annotations indirect mature

microRNAs (68):
hsa-miR-1228-3p, hsa-miR-124-3p, hsa-miR-1285-3p, hsa-miR-1289, hsa-miR-129-5p, hsa-miR-1304-3p, hsa-miR-143-3p, hsa-miR-29a-5p, hsa-miR-3149, hsa-miR-3187-5p, hsa-miR-3194-3p, hsa-miR-3198, hsa-miR-32-5p, hsa-miR-3663-5p, hsa-miR-3689d, hsa-miR-377-5p, hsa-miR-411-5p, hsa-miR-4258, hsa-miR-4294, hsa-miR-4309, hsa-miR-431-5p, hsa-miR-4423-5p, hsa-miR-4524a-3p, hsa-miR-4534, hsa-miR-455-3p,
hsa-miR-4707-3p, hsa-miR-4708-5p, hsa-miR-4770, hsa-miR-4781-3p, hsa-miR-4793-3p, hsa-miR-488-3p, hsa-miR-508-5p, hsa-miR-510-3p, hsa-miR-5189-5p, hsa-miR-5691, hsa-miR-6086, hsa-miR-6088, hsa-miR-612, hsa-miR-6131, hsa-miR-6134, hsa-miR-6499-3p, hsa-miR-6501-5p, hsa-miR-6512-3p, hsa-miR-6514-5p, hsa-miR-6516-5p, hsa-miR-661, hsa-miR-665, hsa-miR-6720-5p, hsa-miR-6805-3p, hsa-miR-6832-5p,
hsa-miR-6840-3p, hsa-miR-6843-3p, hsa-miR-6848-3p, hsa-miR-6849-3p, hsa-miR-6851-5p, hsa-miR-6860, hsa-miR-6872-3p, hsa-miR-6880-5p, hsa-miR-744-3p, hsa-miR-766-3p, hsa-miR-7703, hsa-miR-7847-3p, hsa-miR-8055, hsa-miR-8082, hsa-miR-924, hsa-miR-92a-3p, hsa-miR-92b-3p, hsa-miR-939-3p

microRNA set: mitochondrial coenzyme A transmembrane transport (GO:1990559)
